# miR-142-5p

Organism: Homo sapiens
Source: TargetScan Human 7.2
Method: predicted from conserved seed matches in 3' UTRs; 8mer sites are usually the strongest, then 7mer-m8 and 7mer-A1

Predicted targets whose best site is 7mer-a1 (203):
MSRB3, LHX1, CXCL14, POU3F3, BBX, DLX3, HERC3, RFFL, DCAF5, RNF125, JAK1, SMAD2, BMPR1A, B4GALT4, ZNF664, KCNK1, PTPRB, SRGAP1, UBE2Z, CDON, ACTC1, GRWD1, SYAP1, ENTPD1, ZNF24,
UBE2E3, HSPA4L, PAPPA2, SSH1, HOXC12, TOX2, ALAS1, FOXP1, DHX40, RPS6KA3, CADM2, ZNF516, UBXN7, RAB11A, ZBTB34, ARHGAP19-SLIT1, NFATC3, DMD, MITF, CYP26B1, ATP2B4, RB1CC1, RBM24, MXI1, ERN1,
TBC1D8B, KPNA4, ONECUT3, KCNJ6, SORT1, RANGRF, SIVA1, MEIS2, CADM3, GUCY1B1, UNKL, FBXO3, MAP4K3, HNRNPU, STRN3, TTPA, PLEKHG7, CARM1, ATF6, APLN, SLC25A16, SLK, KRR1, YTHDF3, HAS3,
SSBP2, PBX1, ISY1-RAB43, RPP14, DEK, YY1, FGF16, MAFF, ARID1A, SNX3, RERE, SERBP1, GXYLT1, ARID1B, ID2, SETD3, CNTNAP2, PPIP5K2, PUM2, NECAB1, SLC6A6, PPL, EHD4, SLIT1, MZT1,
ENSG00000267618, DHX35, SCN1A, NOG, SH3KBP1, BCOR, HIVEP2, UBR3, CASD1, GPATCH2L, GTF3C2, PTS, ACTRT3, TSPAN3, HECW2, KCNQ3, CSMD3, NR4A3, AMMECR1, MOSPD1, LLPH, TMEM108, DIPK2A, ACTR3, SYNCRIP,
PFN2, NHLH2, MEX3A, AP001267.2, WNT11, XPOT, CHIC1, IRF2BPL, RBMS1, DLG1, SELENOK, IFFO2, RAB11B, CALM1, HOXA10, SPCS3, C21orf91, BLCAP, POU3F1, GLCE, SHISAL1, GARRE1, PLXND1, AZIN1, QSER1,
GPR75, TFAP2B, OSBPL6, MYO1C, RANBP2, ALX4, ARHGAP35, JCAD, CLCN5, BDH1, PDS5B, TNRC6C, RASEF, SUMO2, RBBP6, LUC7L, KMT5A, ARL4A, MAP3K1, CWC25, RAPSN, RUNX1T1, COG3, HOXB2, NSG2,
SNTB2, ARHGEF6, IGSF10, MPPED2, PUM1, MAML1, CAST, PLEKHA7, YAF2, MAGI3, PRDM16, DBNL, UBL3, CDK6, RAB43, LRMDA, TSPAN14, C3orf70, ABCC5, SNX6, KAT6B, PLAGL2, KRIT1, FAM124B, EPN2,
USP15, CALN1, BMP2K

Predicted targets whose best site is 7mer-m8 (445):
ABCG4, ABHD5, ACKR3, ACTN4, ACTR8, ADAM12, ADGRD1, AKAP11, ALG3, ANKRD12, ANKRD17, ANKRD27, ANKRD33B, APPBP2, ARHGEF12, ARK2C, ARMC10, ARMC8, ARRDC3, ARSJ, ASXL2, ATF7IP2, ATG16L1, ATG2B, ATG7,
ATL3, ATOH1, ATXN1, BAMBI, BECN1, BET1, BHLHE41, BLTP3B, BMP2, BNC2, BOD1L1, BRD1, BRPF3, BRWD3, BTBD7, BTG1, BTG3, BZW1, C11orf87, C2CD2, C6orf62, CA5B, CACNG7, CADM1, CBLB,
CBLN4, CBX3, CCDC92, CCNT2, CD274, CD302, CDC25A, CDC34, CDC37L1, CDC42EP3, CDH24, CDK5, CEBPD, CELF5, CELSR1, CENPP, CEP97, CHD9, CHSY3, CIC, CLOCK, CNNM2, CNNM4, CPEB2, CPSF6,
CREBRF, CRPPA, CTDSPL2, CTSA, CUL2, CUL4B, CYRIB, DAB1, DACH1, DCAF12, DCHS1, DCTN6, DDHD1, DDI2, DDX5, DERL2, DLD, DLG2, DNAJC28, DNAJC7, DNAL1, DNLZ, DNMT1, DORIP1, DRC5,
DSG4, DSTYK, DTL, EBF3, EEF2K, EFNA5, EGLN3, EGR2, EGR3, EIF4E3, ELOC, ELP4, EMC4, ENPP5, ENTREP2, ETV1, EYA4, FAM107B, FAM131B, FAM168A, FAM219B, FAM89A, FANCM, FBXO30, FCHO1,
FEM1C, FGD4, FGD5, FGF7, FGG, FOS, FOXJ2, FP15737, FRMD5, FRZB, FSTL4, FZD7, GADD45GIP1, GALNT15, GATA3, GDF11, GDNF, GEMIN8, GINM1, GK, GLB1L, GLUD2, GOPC, GOSR1, GPN2,
GPR6, GRSF1, HECA, HEPACAM, HGF, HHIP, HIPK2, HMGCLL1, HMGCS1, HMGN5, HOXD11, HRK, HS3ST3A1, HSDL1, HTR2A, IER5L, IL18BP, INTU, IPO5, IQCJ-SCHIP1, ISM2, ITGB8, JARID2, JMJD1C, JPT1,
KCNB1, KCNJ10, KCNJ3, KCNMB3, KCNRG, KIAA1328, KIAA1671, KIT, KITLG, KLF11, KLHL14, KMT2D, LHX9, LIG3, LMX1A, LPP, LRCH1, LRP4, LRWD1, LSM6, LY75, LY75-CD302, MAF, MAGT1, MAP2K6,
MAPK6, MARCHF6, MASTL, MAT2B, MBD2, MBD5, MCL1, MEA1, MEIS1, MELK, MEX3D, MFN1, MGAT4B, MGAT5, MGLL, MIER3, MINDY2, MMP24, MMS22L, MOB3C, MOSPD2, MRTFB, MSH6, MSL2, MTDH,
MTERF4, MTF2, MTMR2, MTSS2, MTX3, MYCN, MYL12A, MYO1D, NBEAL1, NCKAP1, NCOA3, NECTIN3, NEDD4L, NETO1, NETO2, NFIA, NIBAN2, NID2, NKX3-1, NKX6-1, NPLOC4, NRG1, NRIP3, NSG1, NUCKS1,
NUP37, ONECUT2, OSR1, OSTF1, OTUD3, OTX2, PALS2, PAPPA, PARD6B, PAX6, PBRM1, PBX3, PCBP2, PDGFRA, PDLIM5, PFKP, PHLDA1, PLEKHJ1, PLXNA2, PPARGC1B, PPM1G, PRDM10, PREX1, PROX1, PRUNE1,
PTEN, PTGR3, PTPDC1, PTPN4, PTPRD, PURA, QKI, RAB11FIP5, RAB22A, RAB3GAP2, RAB6B, RAB8B, RABGAP1, RAPGEF1, RBBP8, RC3H1, REPS2, RERG, RGMA, RGMB, RHOBTB1, RHOBTB3, RHOQ, RHOT1, RIC8B,
RIMS1, RLIM, RNF128, RNF180, RNF217, ROBO1, ROCK2, ROR1, RPN2, RPS6KA4, RSPO1, RTN1, RYBP, RYR2, SAMD8, SART3, SCHIP1, SCOC, SEL1L3, SENP5, SEPTIN7, SERP1, SETD1A, SETD2, SGCD,
SGMS1, SGTB, SH3D19, SHC4, SIK2, SLAIN1, SLC17A7, SLC18A2, SLC22A23, SLC23A2, SLC25A15, SLC25A37, SLC36A1, SLC4A4, SLC5A3, SLC67A2, SLC6A5, SLC71A1, SMCHD1, SNIP1, SNX16, SOCS1, SON, SORBS1, SOX5,
SP2, SP9, SPEN, SPSB1, SPTBN1, SREBF1, SRF, SRI, ST6GALNAC6, ST8SIA2, STAG1, STC1, STK11, STK38, STK38L, STOX2, STRBP, STYX, SUB1, SUCNR1, SURF4, SYNPR, SYT14, SYT2, SYT7,
TACC1, TAF10, TANC1, TANC2, TAOK2, TCF12, TCF21, TCF4, TCF7L1, TGFB2, TGFBR2, TIFAB, TLE4, TMEM120B, TMEM158, TMEM184B, TMEM54, TMF1, TMOD1, TMTC1, TNFAIP3, TNIK, TOGARAM2, TOR1A, TOX,
TP53BP2, TP53INP1, TPPP, TRIM3, TRIM32, TRIM36, TRIP10, TRIP11, TROAP, TRPC4AP, TTC39C, UBE2J1, UBE3C, UCHL3, ULK1, USP10, USP46, UST, VANGL1, VASH2, VCL, VPS26A, VPS29, VSTM4, WASF3,
WDR26, WDR5B, WNT2B, WWP1, ZBTB43, ZBTB47, ZBTB7A, ZBTB8A, ZBTB8B, ZCCHC2, ZDHHC20, ZFAND3, ZFPL1, ZFX, ZFYVE21, ZNF148, ZNF275, ZNF462, ZNF512B, ZNF703

Predicted targets whose best site is 8mer (301):
ABCA1, ABCD2, ACADSB, ACIN1, ADAMTS1, ADAMTS5, ADGRB3, ADGRL3, AFF4, AHR, AKAP5, ALCAM, ALS2, ANKIB1, ANKRD29, APBB3, APPL1, ARHGEF40, ARID2, ARPP19, ASCL1, ATP13A3, ATP1B1, ATP2C1, ATP7A,
ATXN7L2, BAZ2A, BCLAF3, BNIP2, BRWD1, BTBD1, BTBD10, CACNA1B, CAMK2A, CAMSAP2, CAPN10, CAPN7, CASK, CAV2, CCND1, CCNG2, CD69, CDK17, CDYL, CEP128, CEP170, CERCAM, CHRM2, CIBAR1, CILK1,
CIT, CLSTN2, CNEP1R1, CNTN1, COX7B, CPEB3, CRY2, CUL4A, CWC22, DIAPH2, DIAPH3, DIDO1, DIO2, DRD1, DUSP2, EDNRB, EFCAB14, EIF5B, ELAVL2, ELAVL4, ELP5, ENSG00000203546, EPAS1, EXOC5, F2RL1,
FAM162B, FAM171B, FAM199X, FAM91A1, FBLN7, FBRSL1, FBXL3, FBXO21, FBXO38, FCHO2, FGF12, FIGN, FIP1L1, FMR1, FNIP1, FSD2, G3BP1, GAS7, GCC2, GNG13, GPR26, GPR37, GRIK1-AS2, GRIN2B, GSK3B,
H1-0, H3-3A, HDLBP, HERPUD1, HIPK1, HLTF, HNRNPH3, HOXD8, HS2ST1, HSD11B1, HSPA13, HSPA8, HYCC1, IGF1, IGF2BP3, IL6ST, IRF9, ITGAV, KCNA4, KCNE3, KCTD12, KGD4, KICS2, KLF10, LARS1,
LDB2, LEPROT, LHFPL3, LHX8, LNPEP, LRP12, LRP1B, LRP8, LTAP1, LUZP2, LZIC, MACF1, MAGI2, MAL, MAL2, MAN1A1, MAP9, MARCHF2, MBNL3, MBTD1, MED12L, MED14, MED17, MED28, MYF5,
MYO10, MYO9A, MYT1L, NAA50, NADK2, NALF1, NBEA, NEXMIF, NFAT5, NFE2L2, NFE2L3, NPAS4, NPAT, NPBWR1, NPNT, NR2C1, NT5C1B, NT5C1B-RDH14, ONECUT1, OTUD4, PANK3, PCGF3, PELO, PGRMC2, PHIP,
PIK3CA, PIP4K2C, PIP4P2, PIP5K1B, PLAAT3, PLD1, PLEKHA3, PLPPR1, POLR1F, POPDC1, POSTN, POT1, PPP3CA, PRDM8, PRKCA, PRKG1, PRNP, PRP4K, PRPF40A, PRRG4, PTP4A1, RAP1A, RCN2, REST, RETREG1,
REV3L, RGPD4, RGPD6, RGS17, RHOA, RHOC, RIMKLA, RNF150, RNH1, ROCK1, RORA, RPS6KA5, RRAGD, RRM2B, RSF1, RWDD2A, RWDD4, S1PR1, SACS, SAMD12, SCN2A, SELENOT, SETX, SGCE, SH3RF3,
SHC3, SIRT7, SIX4, SLAIN2, SLC16A12, SLC16A9, SLC24A2, SLC26A3, SLC2A13, SLC30A4, SLC30A7, SLC7A11, SLITRK4, SMAD5, SMURF1, SNAP29, SOWAHB, SOWAHC, SPAG9, SPCS2, SPOCK2, SPPL2A, SPRY3, ST6GALNAC3, ST8SIA4,
STAU1, STK35, STON2, STT3B, SUN1, SUPT20H, SYDE2, SYNJ1, TAF3, TAFA1, TBC1D9, TENM3, THAP2, TIAM1, TMEFF2, TMEM236, TMEM245, TMEM38B, TNFSF15, TNKS2, TNS1, TRAF1, TRIOBP, TRPC3, TRPC4,
TSC22D2, TTC28, TUT4, TVP23B, U2SURP, UAP1, UBE2D1, UHMK1, USP9X, VGLL4, VHL, VMP1, VPS54, XIAP, ZBTB20, ZBTB37, ZC3H12C, ZCCHC14, ZFHX4, ZFPM2, ZFYVE26, ZNF503, ZNF770, ZNF777, ZNF827,
ZNF831
